Organism: Xenopus tropicalis
Source: Alliance of Genome Resources disease annotations
Evidence codes: IEA electronic annotation

Associated genes (1):
- cntnap1 (contactin associated protein 1): implicated via orthology, IEA based on CNTNAP1 (Hsa)

Disease: lethal congenital contracture syndrome 7
A lethal congenital contracture syndrome characterized by congenital distal joint contractures, polyhydramnios, reduced fetal movements, and severe motor paralysis leading to death early in the neonatal period that has material basis in homozygous mutation in the CNTNAP1 gene on chromosome 17q21.
Identifier: DOID:0061263
Synonyms: LCCS7
Parent terms: is a lethal congenital contracture syndrome
